MGST1 (Homo sapiens): relations recorded in MSigDB transcription factor motif sets

MGST1 has its expression controlled by FOXA1; MAFG; NF1; NFE2L2.